GO term: outer kinetochore
Species: Mus musculus
Database: Gene Ontology annotations
Description: The region of a kinetochore most external to centromeric DNA; this outer region mediates kinetochore-microtubule interactions.
Identifier: GO:0000940
Synonyms: condensed chromosome outer kinetochore; condensed nuclear chromosome outer kinetochore; outer kinetochore of condensed chromosome; outer kinetochore of condensed nuclear chromosome
Parent terms: is a protein-containing complex; part of kinetochore
Child terms with annotated genes: MIS12/MIND type complex (4); Ndc80 complex (4); SKA complex (3); Knl1/Spc105 complex (2)
Aspect: cellular component
Evidence codes: IBA biological aspect of ancestor; IDA direct assay; IEA electronic annotation; ISO sequence orthology; ISS sequence or structural similarity

Genes annotated directly (8):
- Bub1b (BUB1B, mitotic checkpoint serine/threonine kinase): part of, IDA PMID:14519686; IDA (part of spermatocyte) PMID:19283064; IEA; ISO
- Ska1 (spindle and kinetochore associated complex subunit 1): part of, ISS; IBA; IEA; ISO
- Spdl1 (spindle apparatus coiled-coil protein 1): part of, ISS; IBA; IEA; ISO
- Crebbp (CREB binding protein): part of, IDA PMID:14519686
- Bub1 (BUB1, mitotic checkpoint serine/threonine kinase): part of, ISS; ISO
- Ska3 (spindle and kinetochore associated complex subunit 3): part of, IEA; ISS; IBA; ISO
- Cenpe (centromere protein E): part of, IDA PMID:19283064
- Ska2 (spindle and kinetochore associated complex subunit 2): part of, IEA; ISS; IBA; ISO

Genes annotated directly: part of, ISO (4):
- Bod1 (biorientation of chromosomes in cell division 1)
- Cenpf (centromere protein F)
- Nsl1 (NSL1, MIS12 kinetochore complex component)
- Zwint (ZW10 interactor)

Genes annotated directly: part of, IEA; ISO (10):
Ccnb1, Dsn1, Knl1, Mis12, Ndc80, Nuf2, Plk1, Pmf1, Spc24, Spc25
